Beta 1,3-n-acetylglucosaminyltransferase (B3GLCNACT)
Drosophila melanogaster, FlyBase gene groups

Identifier: FBgg0001311
Parent terms: subgroup of N-acetylglucosaminyltransferases (GLCNACT)

Members (2):
- brn (brainiac)
- fng (fringe)
